Organism: Homo sapiens
Source: MSigDB 2026.2.Hs, GO biological process

Members (25):
- ACACB (acetyl-CoA carboxylase beta)
- INPP5F (inositol polyphosphate-5-phosphatase F)
- MIR199A1 (microRNA 199a-1)
- PPARG (peroxisome proliferator activated receptor gamma)
- MIR208A (microRNA 208a)
- FOXO1 (forkhead box O1)
- ERRFI1 (ERBB receptor feedback inhibitor 1)
- APLNR (apelin receptor)
- TCAP (titin-cap)
- HDAC4 (histone deacetylase 4)
- MIR34B (microRNA 34b)
- ATP2B4 (ATPase plasma membrane Ca2+ transporting 4)
- MIR34C (microRNA 34c)
- MIR17 (microRNA 17)
- TRPC3 (transient receptor potential cation channel subfamily C member 3)
- MIR25 (microRNA 25)
- MIR214 (microRNA 214)
- MLIP (muscular LMNA interacting protein)
- SMAD4 (SMAD family member 4)
- KLF15 (KLF transcription factor 15)
- MIR20A (microRNA 20a)
- SMAD3 (SMAD family member 3)
- BMP10 (bone morphogenetic protein 10)
- CAMTA2 (calmodulin binding transcription activator 2)
- LMNA (lamin A/C)

Gene list: GOBP_MUSCLE_HYPERTROPHY_IN_RESPONSE_TO_STRESS
muscle hypertrophy in response to stress
Exact source: GO:0003299
